Relations of Homo sapiens GNA15 in curated interaction databases, through Pathway Commons

GNA15 interacts with AARSD1 (IntAct) [PMID 25036637]; ADRB2 (HPRD) [PMID 7608160]; APP (BioGRID) [PMID 21832049]; APPBP2 (IntAct/BioGRID) [PMID 28514442, 33961781]; CACYBP (IntAct) [PMID 25036637]; CHRM2 (HPRD) [PMID 7797501]; CNR1 (HPRD) [PMID 12095632]; CNR2 (HPRD) [PMID 12095632]; CXCR1 (HPRD) [PMID 9843397]; CXCR2 (HPRD) [PMID 9843397]; F2R (HPRD) [PMID 10644723]; FECH (IntAct/BioGRID) [PMID 28514442]; FKBPL (IntAct) [PMID 25036637]; GRK2 (BioGRID) [PMID 12885252]; GRM2 (HPRD) [PMID 8863838]; GRM4 (HPRD) [PMID 8863838]; HRH4 (HPRD) [PMID 10973974]; HSPA8 (IntAct/BioGRID) [PMID 28514442, 33961781]; KISS1R (IntAct) [PMID 18772143]; LTB4R (HPRD) [PMID 9742207]; MLF1 (IntAct) [PMID 25036637]; MLF2 (IntAct) [PMID 25036637]; MNAT1 (BioGRID) [PMID 33961781]; OPRD1 (HPRD) [PMID 14535952]; OPRK1 (HPRD) [PMID 9572309].
GNA15 interacts with OPRM1 (HPRD) [PMID 9572309]; PRKCA (HPRD) [PMID 12647293]; PSMD2 (IntAct) [PMID 25036637]; PTGES3L-AARSD1 (IntAct) [PMID 25036637]; RGS2 (BioGRID/HPRD) [PMID 12885252]; TTC1 (BIND/BioGRID/HPRD) [PMID 12748287]; USP11 (BioGRID) [PMID 36490346]; WDCP (IntAct/BioGRID) [PMID 28514442, 33961781].